hereditary spastic paraplegia 84
Rattus norvegicus, Alliance of Genome Resources disease annotations

A hereditary spastic paraplegia characterized by onset in the first 2 decades of life of slowly progressive walking difficulties due to lower limb weakness, stiffness, and spasticity that has material basis in homozygous or compound heterozygous mutation in the PI4KA gene on chromosome 22q11.21.

Identifier: DOID:0112347
Synonyms: spastic paraplegia 84 autosomal recessive; SPG84
Parent terms: is a autosomal recessive disease; is a hereditary spastic paraplegia
Evidence codes: IEA electronic annotation

Associated genes (1):
- Pi4ka (phosphatidylinositol 4-kinase alpha): implicated via orthology, IEA based on PI4KA (Hsa)
